# skeletal muscle tissue regeneration

Organism: Homo sapiens
Source: Harmonizome dataset GO Biological Process Annotations 2025
Set type: biological process
Association: gene-biological process associations from curated gene annotations
Measurement: association by literature curation

The regrowth of skeletal muscle tissue to repair injured or damaged muscle fibers in the postnatal stage. (Gene Ontology, GO_0043403)

Genes (12):
- AKIRIN1 (akirin 1)
- CFLAR (CASP8 and FADD like apoptosis regulator)
- EYS (EGF-like photoreceptor maintenance factor)
- HDGFL2 (HDGF like 2)
- LARGE1 (LARGE xylosyl- and glucuronyltransferase 1)
- LOC107985101 (uncharacterized LOC107985101)
- MCUB (mitochondrial calcium uniporter dominant negative subunit beta)
- MSTN (myostatin)
- NACA (nascent polypeptide associated complex subunit alpha)
- PPP3CA (protein phosphatase 3 catalytic subunit alpha)
- TMEM182 (transmembrane protein 182)
- XIRP1 (xin actin binding repeat containing 1)

Link: http://amigo.geneontology.org/amigo/term/GO:0043403
